TRAPPC1
Homo sapiens, miEAA, miRTarBase mature

microRNAs (6):
hsa-miR-18a-5p hsa-let-7b-5p hsa-miR-1224-5p hsa-miR-218-5p hsa-miR-197-3p hsa-miR-15b-5p
